# carm1

Organism: Homo sapiens
Source: Harmonizome dataset GeneRIF Biological Term Annotations
Set type: biological term
Association: gene-biological term associations from literature-supported statements describing functions of genes
Measurement: association by literature curation

coactivator-associated arginine methyltransferase 1. This gene belongs to the protein arginine methyltransferase (PRMT) family. The encoded enzyme catalyzes the methylation of guanidino nitrogens of arginyl residues of proteins. The enzyme acts specifically on histones and other chromatin-associated proteins and is involved in regulation of gene expression. The enzyme may act in association with other proteins or within multi-protein complexes and may play a role in cell type-specific functions and cell lineage specification. A related pseudogene is located on chromosome 9. [provided by RefSeq, Aug 2013] (NCBI Entrez Gene Database, 10498)

Genes (24):
SOX2, ABCB11, CTNNBIP1, PRMT1, PELP1, CDKN1A, CREBBP, PRMT6, PABPC1, FOXM1, ESR1, NR1H4, E2F1, EP300, CIITA, CARD11, MYOG, SMARCC1, CARM1, KAT2B, MIR15A, BRCA1, NCOA3, ELAVL1
